Organism: Canis lupus familiaris
Source: Gene Ontology annotations
Aspect: biological process
Evidence codes: IBA biological aspect of ancestor; IEA electronic annotation

Genes annotated directly (4):
- FBXO38 (F-box protein 38): involved in, IBA; IEA
- KLHL22 (kelch like family member 22): involved in, IEA
- PRKAA1 (protein kinase AMP-activated catalytic subunit alpha 1): involved in, IEA
- YWHAG (tyrosine 3-monooxygenase/tryptophan 5-monooxygenase activation protein gamma): involved in, IEA

Further genes annotated to more specific terms (1):
SLC22A13

GO term: positive regulation of T cell mediated immune response to tumor cell
Any process that activates or increases the frequency, rate, or extent of a T cell mediated immune response to tumor cell.
Identifier: GO:0002842
Synonyms: positive regulation of T cell mediated immune response to tumour cell; positive regulation of T lymphocyte mediated immune response to tumor cell; positive regulation of T-cell mediated immune response to tumor cell; positive regulation of T-lymphocyte mediated immune response to tumor cell; up regulation of T cell mediated immune response to tumor cell; up-regulation of T cell mediated immune response to tumor cell
Parent terms: is a positive regulation of T cell mediated immunity; is a positive regulation of immune response to tumor cell; is a regulation of T cell mediated immune response to tumor cell
Regulates: positively regulates T cell mediated immune response to tumor cell
Child terms with annotated genes: positive regulation of T cell mediated cytotoxicity directed against tumor cell target (1)
